# Cajal-Retzius cell differentiation

Organism: Rattus norvegicus
Source: Gene Ontology annotations
Aspect: biological process
Evidence codes: ISO sequence orthology

The process in which a neuroblast acquires specialized structural and/or functional features of a Cajal-Retzius cell, one of a transient population of pioneering neurons in the cerebral cortex. These cells are slender bipolar cells of the developing marginal zone. One feature of these cells in mammals is that they express the Reelin gene.

Genes annotated directly (1):
- Psen1 (presenilin 1): acts upstream of or within, ISO

Identifier: GO:0021870
Parent terms: is a cerebral cortex neuron differentiation; is a glutamatergic neuron differentiation
